Organism: Homo sapiens
Source: ENCORI (starBase), predicted sites supported by Argonaute CLIP-seq

Targets (1513):
CALCRL, MEX3A, SRPK1, SPTLC2, FOXK2, ARMC8, CHMP1A, UBE2A, FRMD4A, CD47, TGIF2, EPHA7, MPZ, KLHL2, CRYBG3, IKZF2, ANKRD13C, CD44, QKI, UQCC1, TOLLIP, FDX1, ID4, CDT1, SLC35D2,
RHOBTB3, WIPF2, SCAF11, HSPA13, ATL2, PTGES3, FZD7, COL5A1, STAT3, EXOSC10, FAF1, MPZL1, LACTB2, SESTD1, SAMD12, PIP4K2B, NCOA7, TSPYL4, GAPDH, BTF3L4, ZNF493, RNF138, ESRP1, NFATC2IP, SEMA4B,
CCDC43, PSD3, MAML1, TAOK1, HECTD3, ANXA5, ORAI2, NTM, ZBTB39, SENP6, TANC1, MAU2, CNOT6, PNPO, EZR, LMO4, STXBP3, CORO1B, HELZ, ZNF91, FOXRED2, WDR1, TRIM59, KLHL31, MCM2,
NEK9, SHISAL1, SEC16A, TWF1, COX11, AGFG1, GNB1, ARPP19, MSMO1, CLUH, DHDDS, WDR43, RNF38, NKAPD1, ITGA3, NECTIN1, ARFGAP2, USP13, UBE2Z, MOSPD2, MRPL49, RIT1, SYPL1, YTHDF1, MGA,
SLC25A28, VPS13A, RASA2, RNF145, NF2, SAMD4B, CYB561A3, TXNDC12, ACER3, UBQLN1, ZNF148, ATP2B1, ENC1, ARFGEF2, KLHL15, TIFA, MEF2D, NCOA1, UPF1, SNW1, LRRC20, ZNF208, APCDD1, KANK1, FAM3C,
KDM2A, LPAR3, ZNF217, BTBD1, IGSF3, SREK1IP1, HEG1, PFN2, AC011511.4, FLRT2, METTL14, COQ8A, MAP3K12, RAB5C, GLB1, ZNF134, TOR1AIP1, ERG28, SUPT7L, INS-IGF2, TEAD1, AL441992.2, SATB1, SLC7A6, SUPT5H,
PPP1CB, PGP, F3, DTD2, GUF1, CBLN2, SLC39A14, SOX4, TRMT61A, CNOT4, ASAP1, ZNF280C, RAP2A, YIPF6, IRF2BP2, CDKN1A, ZNF844, RYBP, AKAP13, PAX5, FGFR3, TRAPPC10, GARRE1, KPNA1, GTF2A1,
SLBP, AEBP2, ENTPD5, AP3S1, ISCU, PON2, TMEM132B, TBC1D9B, GNPDA2, LUC7L3, TPP1, RAVER1, PHLPP2, TNRC6B, PSEN1, DPYSL2, PTPN4, BRWD1, YLPM1, MKRN1, SLC30A7, WDR82, HNRNPLL, RGS5, FKBP5,
TTC17, SAMTOR, SCYL2, CHST15, RNF144B, CTNND2, EPM2A, PACSIN1, SIM2, TRAP1, SPINDOC, CHPT1, CA13, SORT1, COPA, ARID2, SLC35B4, WASF2, PHF2, PALLD, CHRM2, VPS35, PATL1, SECISBP2L, PATJ,
AC132217.2, STAMBP, YRDC, NGRN, COL5A2, MXRA7, H1-0, PTPRJ, LTBR, LPIN2, DIDO1, BICD2, KIAA1958, MAPRE2, MAP1B, ZNF551, CCDC86, TSPAN7, ZNF618, UQCRB, PBX1, CCT2, KCTD12, MEGF9, SACK1D,
FNIP2, DNMBP, GLUL, HOXA9, CDK19, E2F7, MAP3K1, ZC3H12C, ARF1, FGF1, RIOX1, RASL11B, EFNA4, IQSEC1, IGF1, HNRNPAB, TCF7L2, TPRG1L, NR3C1, GIT2, PHF19, FAM13A, GSPT1, MMP3, MED20,
AC019117.1, TRUB1, SLC39A8, CASP7, PHC3, TADA2B, HMGCS1, RLIM, FAM171B, NCAM1, PEG10, GCLC, CPNE1, DERL1, SLC7A1, RAB11FIP5, SERBP1, EPAS1, FOXN2, SNURF, RPIA, BMP2K, MIGA1, CRIM1, DDAH1,
ARMCX3, PRDM6, GALNT17, GUCY1A1, THBS1, MLXIP, ZNF708, CTDSP2, SYNCRIP, ASH1L, NFKBIZ, GCH1, CDK2, SOBP, EHMT1, CDS2, LZTS3, SEC22C, SF3B1, FNDC3B, KSR2, MAPK6, KIT, TMEM127, KMT2D,
MMS22L, ARF6, ETV1, PTCD2, ROBO4, MAF, CPEB2, CCBE1, AMOTL2, POGZ, CTNS, CHD3, AAGAB, AKTIP, HEY1, SERTAD3, RBM15B, PTPA, LNPEP, PCDH1, SH3BP4, UBE2D1, PTEN, GOLGA2, MRPL18,
KMT2A, CCN2, RASA1, HELLS, HOXC11, NUP58, ADD1, PPP1R12B, GXYLT1, AC073508.2, ATP1A3, S100PBP, ERI1, PLPP5, PDE5A, CAPRIN2, NAA50, STRN, PRUNE1, PCMTD2, SGK1, RC3H2, UBE2V1, ISY1-RAB43, WASF3,
CCL22, RHPN2, CHLSN, SDF2, ESR1, SHE, LARP6, MANEAL, TBC1D17, LIN54, CERS5, PRKD3, NUDT19, HEATR5A, EI24, CAMK2N1, PEAK1, ZNF280B, LONRF3, MTMR4, MAPKAP1, SCLY, ESCO2, SACS, UTP14C,
CD59, QSOX2, TTPAL, ZNF561, MAP1A, POLQ, FBXW8, BTG2, KIAA0513, VPS54, PNISR, RNF157, DACT2, HDAC1, NCSTN, KCNK5, UBE2Q1, TOMM20, COIL, HIF1A, SENP1, KHDC4, MREG, ARRDC1, PPP2R5E,
HEATR6, FBXO34, OSBPL8, TOMM70, MYH9, ELOVL5, AHR, MARCKS, SLC12A6, FLT1, UBE2G1, PCOLCE2, HS2ST1, PIK3R1, STX2, UBE2F-SCLY, SH3BP2, AL160269.1, POLR1B, HDAC2, PXYLP1, PHB1, MED1, TRIM33, TLCD1,
AIF1L, F2R, ARHGAP5, TNFRSF10D, KLF7, ATP13A3, RNF40, DUSP16, DENND5B, SMPX, STARD7, GK5, ZCCHC14, BAZ2A, ZBTB7A, DNAJB4, GTF2A2, ZNF740, CREBL2, MAN1B1, FRS2, TRIM2, ACSL1, HMGA2, GPR137C,
RBM12B, MYADM, NCOA3, HNRNPK, RABEP1, KHK, MAPK1IP1L, PCTP, TNFRSF10B, RTF1, DR1, MTCH1, IL10RB, ELP2, COQ9, RGMB, PLAGL2, M6PR, ZMIZ2, KPNA6, GPC1, TIAL1, CELF2, AP3S2, STAM2,
PTAR1, IDS, SPTY2D1, GAK, GRPEL2, RBM26, UGGT1, TMED2, CAPZB, CAB39, TENM3, RNF4, EPDR1, SIAH1, ATP1B2, RAB6B, UBTD2, AC010132.3, CNOT12, DLST, MTMR2, RAPGEF5, CHTF8, AC091167.2, RAN,
ACVR2A, KIF3B, AP000295.1, KRAS, SCCPDH, ITGA5, CARD8, CAD, LTAP1, NUDCD3, PURB, APLP1, CDC42, PDCD1LG2, UNC13B, LARP4, CTNNB1, UBXN7, TGM2, PDLIM1, SLC2A3, LCLAT1, CARD19, MACROH2A1, AMMECR1,
SON, E2F1, PRSS12, SNRPN, MYDGF, AL162417.1, TMEM87B, SLF2, RC3H1, SMARCC2, KLHL9, TPM3, YWHAZ, SNX30, DSTYK, TM9SF2, SLC60A2, PTP4A1, MFAP3, CDH5, AAK1, ACTL6A, SMARCAD1, LSM14B, ZNF490,
PPTC7, TMPO, TNS1, CMIP, AL391628.1, ZFP36L2, CTNNA1, PHACTR2, HNF4A, SRSF2, AC116366.1, UBAP2L, SCAF8, DBI, SCPEP1, SETD5, NFASC, GORASP2, SLC35F5, AFAP1, ZNF706, PGAP1, SHC1, ZBTB20, ZNF207,
HTD2, EIF4B, NAA40, UTRN, MBOAT2, REV3L, TGFBR3, LYRM1, ZNF507, ARCN1, SOX12, QSOX1, NEIL2, SMG7, IGF2BP2, COMMD2, INPPL1, TTC31, SNTB1, FOXK1, PEDS1-UBE2V1, MRPS34, ATF7IP, PHLDA3, CTSF,
QSER1, KLHL23, RBFOX2, ELF3, DDB1, PNP, TMX4, PMEPA1, MAT2A, SH3BGRL2, SMARCE1, RUNX1, TMEM248, CELF1, ZNF562, UBFD1, SFRP1, KIF2A, ATXN1L, KPNA4, KIAA1191, ARPIN-AP3S2, SUGT1, RBMX, CCND2,
GTF3C1, MTPN, TRIB2, SOCS5, AL445685.3, TRAF5, SEMA6D, ZNF92, FHIP2A, ANKRD52, ELK4, AL121758.1, RPP14, CREB3L2, ITPK1, VPS4B, HIC2, ERAP1, ASB1, OTUD4, ZNF451, COTL1, RBM38, GPR176, PDPK1,
ZFP36L1, CD81, DCTD, RAB18, CSNK1E, YPEL5, WDTC1, TMEM97, HIF1AN, SPOCK1, GABPA, ZCCHC3, RNF146, ANPEP, PPP1R13B, MYRF, FEM1C, NR1H2, TSPYL1, HSDL1, SLC30A1, CHD1, ESYT2, POU2F1, ABHD13,
MAST2, ETNK1, HOXB13, KHNYN, ABLIM3, HSPA5, SORBS3, FOXJ2, CACNG3, ST13, PLOD3, ARC, ITM2B, PIAS3, RORA, NLGN2, TMEM170B, NAP1L4, GFOD1, TMTC3, CCNG1, SLC71A2, DAD1, LRRC41, TSC22D3,
ITPRIP, KLHL20, RAB22A, UNG, PAG1, TCP1, GTF2I, RAD50, RANBP9, ZFHX3, ITGA4, MBD4, USP25, DCUN1D3, RNF44, POGK, SLC48A1, BABAM1, WFS1, ATP2A2, DOCK4, SMAD3, YTHDF3, CBX5, CEP85L,
CXCL5, SEPTIN11, AL135905.2, RAD51C, NOTCH2, LRRC14, KIF3C, PRKCSH, NAV2, AMD1, ARHGEF7, CASP2, IFITM2, ARL4C, AFF4, POLE3, FBXW2, ENPP5, ITGA2, GNA11, SMAD5, LIPG, MYO1C, MTF1, RASAL2,
TRIM8, TENT5A, SPOUT1, PFKFB2, SIK3, NUP160, SYN1, ILF3, ORC2, NUDT21, EFCAB14, LPP, RBBP8, DDX41, FOXO3, MEIS1, ELOVL1, TAF5L, CGGBP1, TNRC6A, VMA21, TPPP3, ZNF609, TWIST1, ERI3,
CEP78, BEX4, C12orf76, ADNP, ABI3BP, RTL6, MYLK, SLC9A2, TNPO1, CDC42SE2, NT5E, PDE4D, PYURF, TBCK, LYSMD1, PPP2R2C, MCRIP2, DIRAS2, MMRN2, SLC25A17, CRTAP, RTL8A, STK38, SP3, CRACR2B,
SANBR, ZNF395, SRSF1, PTMA, ZNF747, NACC1, MFN2, RAB3B, WDFY2, BCAS3, CTSD, BUD23, AARS2, MRFAP1L1, GUCD1, LAMC1, TGFBR1, RPS6KA1, PPM1E, SLC46A3, FBXW11, ITGAV, PLEKHA6, PIGQ, MAP3K9,
DLX3, STK39, CMBL, SERPINB9, EFHD1, XYLT2, SH2B3, PODXL, AFF1, IFT22, NFAT5, ATP6V1A, SF3B6, HSPA4, SRXN1, IRF2, ALYREF, C1orf198, SFMBT2, PLOD1, POLR3F, ANKIB1, PPIP5K2, AP001931.2, NDFIP1,
UHRF2, FAM13B, PLLP, FAF2, FBXO30, NR2C2, TAB1, NKRF, INVS, ZBTB47, SP1, BUB3, ZBTB44, ONECUT2, TMED7, BRPF3, MPV17, TTL, OPA3, BCL2L2, TCEA2, TTC24, DDI2, E2F5, HAGH,
TRAPPC8, TMEM38B, TOM1L2, MLF2, NFKBIA, PSMB5, KLHL42, SLC23A2, ZNF770, ATXN1, SPRED2, MACIR, HMMR, SREBF1, FBXO28, ATXN7L3, GLI3, P2RX5, RANBP6, NEDD9, RBM22, SH3KBP1, GATD1, PCID2, ABLIM1,
CDCP1, TRIOBP, CD164, AC244197.3, HMG20B, ZNF664, TATDN2, MRC2, AZIN1, FAM222B, CANT1, SNX1, UBAC1, NCOA2, LARP1, MEA1, VANGL2, PRR12, TBPL1, KDM7A, RNF187, ARF3, ALCAM, PAPOLA, MAP6,
ZNF93, DEDD, C1orf216, MDH2, XRRA1, MCL1, CEP68, SLC20A2, CLIC4, ALDH5A1, PHF8, ABHD4, DCN, HNRNPDL, DHCR24, ZBTB40, MID1IP1, ACIN1, CCPG1, GPM6A, CMPK1, ALG12, ROMO1, MIA3, DCAF7,
ZFAND5, SMAD2, HSF2, SLC16A10, PRKCI, AQP3, WDR26, ATP5MF-PTCD1, SEC31A, SYNPO2L, ILRUN, PDPR, SLC1A4, CENPU, COL5A3, RALGDS, CAMK2D, RPS6KA5, LMNB2, SYNJ1, VPS13B, TK1, RNF24, CSRNP3, MADD,
CAMSAP2, PSMA2, ZNF627, TNPO2, TIPRL, TRAF1, PTPN1, SAR1A, PTPRE, ELAVL3, NEBL, SBK1, CADM3, ATP1A2, KPNB1, REEP5, EFR3A, PIK3C2A, FBXO21, BET1L, CLN8, SUPT16H, SEC61A1, RASSF3, GNB4,
MED13, BCL7A, CAMLG, TXNIP, CLPTM1L, RCOR1, RTL8C, PYGB, TMEM184B, NUFIP2, EMB, DHX15, TEX2, RAD51AP1, MTAP, OS9, SDR39U1, THSD4, FOSL2, IFNAR2, IPMK, MTX3, PTGFRN, EXOC7, CTDSPL,
MAFG, NKTR, DYNC1LI2, ANKRD13A, RDX, ANTXR2, COQ10B, NACC2, TUBB4A, PCDH9, MMRN1, ZKSCAN8, LPIN3, TSN, DHCR7, ZRANB1, LEPROT, APAF1, HNRNPR, ZNF714, CERK, PDGFC, ARID4B, CMTM4, RRP15,
SMAP2, PPIF, HLF, ADD3, ALG11, PCGF2, GOSR2, SNTB2, BTG3, CAP1, DPM2, PLEKHG1, LRRFIP1, ENTPD1, SELENON, CTNND1, ZBTB4, FAM193A, RAB43, DENND3, CANX, SLC22A23, JARID2, POLDIP3, MRPS35,
CACNA1H, ABL1, IFNAR1, SYNM, CACNA1E, STK24, ZCCHC4, ABHD2, NRXN1, MBNL1, COX6A1, STARD3, ATP1B3, SPRY1, EFNA1, XPO6, STK35, DIAPH1, MRPL35, SUCO, NIPA1, FOXN3, TDP2, TRO, GCOM1,
TSPAN9, PIGY, PLIN2, ARNT, SLC41A1, GPATCH2L, CSDE1, CCNG2, PBXIP1, ARL2BP, POLR2D, PIDD1, PTCD1, TRAF2, UBTF, LITAF, KCNMA1, AR, S1PR2, ICAM1, ARID1A, RPP25, OTUD7B, INO80D, RRM2,
DNAJC9, APEX2, ZMYM2, BCL2L11, TACC1, TBC1D5, RBPJ, WNK1, EPS15, PPM1B, PCYT1A, PDIK1L, ELAPOR1, JKAMP, YAP1, MAPK14, CARD10, PRDX3, RSU1, NUAK2, DGUOK, BCAT2, NEMP2, PHC2, LEMD3,
DTL, PROM2, REXO4, SPATA13, PSMD10, FNDC3A, PSAT1, TOR1B, SLC30A9, LETM1, GALNT2, OGA, BTN3A1, KMT2C, SUGP2, TP53INP2, EFHD2, SEPTIN10, FUBP1, MAP2K3, DCP1A, PRMT5, TNPO3, SLC4A4, BAG2,
KDSR, IREB2, ZDHHC1, TLE3, CA12, OSBP2, CRKL, GATAD1, SMCO4, GFPT1, GLS, GIGYF1, EEF1AKMT3, ADARB1, TMED10, INSR, ZNF711, NRXN3, MAP3K2, CLCC1, CTXN1, MAPKAPK2, KDM5B, RNF213, UHMK1,
ANP32E, SUDS3, FOXL2, DERPC, ERBB2, ARL6IP1, DAB2, VAMP7, SPEN, HS6ST2, KCTD17, TPD52, CELF4, VMP1, NR4A1, ATP6V0E2, CPD, CCND1, CALM1, SDCBP, AJUBA, ITGB3, STAT2, PKM, STARD4,
TIMP2, MLEC, CCDC91, KATNAL1, STX6, ZBTB5, CBX2, RAB2B, HDHD2, ZCCHC24, ZNF592, TMEM25, TTC3, FBXL3, KLHDC2, MINPP1, NBN, YPEL2, ULK1, ABRAXAS1, GSE1, C1orf35, WNT7B, ACVR1B, LRRC8D,
MANBAL, RGS4, CHIC1, GNAS, SPATS2, SCRN1, GNG2, EIF4EBP1, MRPL50, TBL1XR1, RABGAP1, CFAP298, F11R, VGLL3, SLC7A2, RPS6KA3, ATRNL1, EIF1AD, ZNF304, RALBP1, AGO1, WDR37, SPSB4, SULT4A1, UQCRQ,
AXL, PUM1, CCSER2, KHDRBS1, PHF13, PPP3CB, NDUFC2, CSRP1, MED26, TIPARP, THRB, TMBIM6, VCP, IGFBP5, MOB4, ATXN2L, ERLIN2, NPTX1, PNMA6A, SEL1L, IER2, GNAI3, SRPK2, MAP7D1, PRP4K,
HCFC1, MYO1E, NAE1, BMPR2, RHOQ, HERC3, BRWD3, UBR3, SNAP29, RNF41, NHERF1, SAE1, ARHGEF12, ETV3, RIMOC1, KCNJ2, PPME1, SWAP70, LIF, SRGAP1, NT5DC2, DICER1, CD83, SYT7, ZNF26,
CEP44, GATAD2A, KDM4B, B3GLCT, WDR6, PPP6R3, FANCI, GLYR1, CUL4B, CNPY3, SP100, ACP1, DCTN5, CSTF2, PDIA4, TMEM50A, ZSWIM8, FAM89B, TIMCC, IGF2, EEIG2, ITM2C, FBXL5, SELENOI, DENND11,
CFAP97, ORMDL1, CACYBP, SLC25A37, YWHAB, ANKRD50, IGF1R, TNKS2, MESP1, RNF141, SLC6A6, NUP43, LIFR, SMG1, RNF144A, CHD4, GINS1, DPY19L1, SUMO1, VAMP3, VPS18, PGR, TNFAIP3, RNF139, GPM6B,
RYR2, TMEM250, PARD6B, MKI67, DCTN1, EIF3B, TRAM2, NEDD4, BAG1, PHF12, DPF2, KIAA1549, MTUS1, SNRK, GSK3B, HIVEP1, CMTM6, TBC1D10B, THBD, ZNF621, CEMIP2, KLF6, DAAM2, AC010422.6, ARMH3,
HDIP1, ZNF12, OCIAD1, ACSL3, PDXK, DEPP1, NSD2, DRAM1, ZNFX1, TMEM230, ATP2C1, WSB1, RAB9A, TMEM254, LRRC58, EIF2S3, ZSWIM4, TGOLN2, CYTH3, MAP2K4, ARHGAP35, RAB1B, SACK1H, LMLN, ZNF117,
SEPTIN2, STK4, ZNF367, RAB5A, MBNL2, RIMS4, EIF2AK1, OLR1, IDH3G, FAM168B, PIP5K1C, FRYL, RICTOR, KATNBL1, INHBA, SCAMP5, SMIM14, MOB1B, WWC3, SRP19, RAB3A, HPSE, PLPP3, CNTNAP1, PPARD,
SLC4A7, JPT2, RBM27, SMIM13, PKNOX1, ASXL2, LUZP1, HK2, ZNF763, RALGAPA1, PRXL2B, CASC3, MAFK, SLC2A14, BAHCC1, POLR2M, ZFAND3, ERLIN1, EGR1, DFFA, TCOF1, PRKACB, PCSK2, NIPAL2, BBX,
RBM47, OTUD5, PAFAH1B1, DCAF8, SPDL1, SEC23IP, MYO9A, NCKAP1, REXO2, ZFP30, BRK1, KRT80, DLG5

microRNA: hsa-miR-18b-5p
